Transcription factor: SOX13 (SRY-box transcription factor 13)
Species: Homo sapiens
Database: ChEA3 tissue library, all tissues
Content: genes co-expressed with the factor in samples of this tissue

Co-expressed genes (300):
PCDH1, ZSCAN10, POU5F1, PODXL, ESRP2, VRTN, LIN28A, LRRK1, CNOT12, ESRP1, SEPHS1, ERBB3, CDH1, YBX2, NHSL3, CGN, CLDN6, EPHB4, LAMA5, SACK1H, TENT5B, LARGE2, EPHA1, TRIM71, DAG1,
PLXNB1, ATXN3, DDR1, F11R, TEAD2, SCNN1A, LLGL2, SPINT1, PTPRF, CASKIN2, GRHL2, DOCK6, LSR, CDC42BPG, PHC1, CDC42BPB, SEMA4C, CECR2, TCF7L1, IGSF9, DLG5, HID1, BCAM, PRR12, PLEKHG4B,
ARHGEF16, C13orf42, JUP, SLC25A29, DNMT3B, CEP170B, BCAR1, ABHD12B, RGL3, COL18A1, WWC1, RCC2, EHMT2, SCRIB, N4BP3, WDR90, HES3, KIAA1671, FGFR4, PHC1P1, CYP2S1, DAB2IP, VWA1, EPN1, RCOR2,
TMEM132A, FGFR1, ARID3B, LRP5, NOTCH3, PELP1, PRR36, TBC1D16, TRIM28, ADCY6, C6orf132, CGNL1, JARID2, LRRN1, EHMT1, HHLA1, RBPMS2, AP1M2, BCL9L, NACC1, SALL2, PROM2, NCOR2, CTNND1, SAMD4B,
DVL3, TNRC18, EPN3, INTS1, MLPH, CD24, CACNA1H, FBN3, SLC7A3, CAMSAP3, PCGF2, ATN1, SEMA6A, CNKSR1, SCAMP4, HOOK2, PTPRS, AGRN, RHPN1, SSH3, KLHDC7A, PRSS8, CLDN4, GPC4, AACS,
RAB17, GRB7, ARHGAP39, IGSF3, TNS2, FZD7, PPP1R16A, EPS8L2, ZFP42, MTCL2, NANOG, ZBTB12, ADGRL1, IQANK1, OBSL1, FOXP4, BMP15, SRCAP, RAB25, NAV2, PHLDB1, NOTCH4, NLRP5, PADI6, ZNF219,
ST14, ERBB2, NUPR1, GATA3, TONSL, SPINDOC, ZP3, NUMA1, PRDM14, TEAD3, STRN4, FBXL19, PLCD3, PLCXD1, ZP2, NUCLEOLIN, LAD1, CCDC85C, PLXNB2, KIF26A, NECTIN2, PPRC1, ARHGAP35, MGRN1, PAK4,
RBM47, CTB-50L17.10, PLCB3, ARHGEF34P, PRODH, LPCAT1, MYORG, TUBB8B, FRAS1, EVPL, MYH14, TRPM4, PTK7, SLC2A4RG, DBN1, RHBDF1, BICDL2, PLPP2, NCKAP5L, CROCC, CBX2, TJP3, GSE1, HIP1, NLRP2,
CELSR1, MTA1, AIF1L, CARD10, ADAM15, ZAR1L, LZTS2, RBPMS, EXTL3, ARHGEF5, GTF2IRD1, LTBP3, ASTL, SACK1F, TTC39A, TRAF4, SELENON, PPP1R13L, MMP15, SCGB3A2, GTF3C1, PGR, PRSS22, BAIAP2L1, WTIP,
SLC7A8, KRT19, PLEKHG3, PLEKHG5, TMC4, DLST, CARM1, PTMS, NLN, RASEF, PTPRU, NECTIN1, TLE2, ZNF496, CBS, AGO2, SREBF1, PRRC2B, TYRO3, TMEM94, KIF1C, PXMP4, ENTPD2, PALM3, TUBB8,
ASPSCR1, ARHGEF19, MFGE8, EMP2, STARD10, YAP1, MRPS21P3, SIN3B, RBBP8NL, HLA-V, TAF1C, SIX5, TSC2, PATJ, NHERF2, ZP4, AFDN, INTS3, MLEC, ARHGAP8, KMT2B, INF2, GLB1L3, PRRC2A, PLEKHH3,
RP11-216M21.1, CBLC, PLXNA1, SHISA9, TEAD4, MAVS, MST1R, SOD3, ARFGAP1, GIPC1, ZNF585B, XYLT2, CPAMD8, ZBTB42, SEMA3F, MICAL3, MROH1, EPS8L1, LARP1, PIK3C2B, CLUH, PROSER1, SMG5, SH3GLB2, NASP
